Organism: Mus musculus
Source: Alliance of Genome Resources disease annotations
Evidence codes: IEA electronic annotation

Associated genes (3):
- Angpt2 (angiopoietin 2): marker via orthology, IEA based on Angpt2 (Rno)
- Cad (carbamoyl-phosphate synthetase 2, aspartate transcarbamylase, and dihydroorotase): marker via orthology, IEA based on Cad (Rno)
- Cdkn2a (cyclin dependent kinase inhibitor 2A): implicated via orthology, IEA based on Cdkn2a (Rno)

Further genes annotated to more specific terms (5):
Dicer1, Foxo1, Pax3, Pax7, Slc67a1

Disease: rhabdomyosarcoma
A skeletal muscle cancer that arise from skeletal muscle progenitors.
Identifier: DOID:3247
Synonyms: rhabdomyosarcomas
Parent terms: is a skeletal muscle cancer
Child terms with annotated genes: embryonal rhabdomyosarcoma (2); alveolar rhabdomyosarcoma (3)
